# combined oxidative phosphorylation deficiency 13

Organism: Rattus norvegicus
Source: Alliance of Genome Resources disease annotations
Evidence codes: IEA electronic annotation

A combined oxidative phosphorylation deficiency characterized by development of severe neurological impairment in the first months of life that has material basis in homozygous or compound heterozygous mutation in the PNPT1 gene on chromosome 2p16.1.

Associated genes (1):
- Pnpt1 (polyribonucleotide nucleotidyltransferase 1): implicated via orthology, IEA based on PNPT1 (Hsa)

Identifier: DOID:0111467
Synonyms: COMBINED OXIDATIVE PHOSPHORYLATION DEFECT TYPE 13; COXPD13
Parent terms: is a autosomal recessive disease; is a combined oxidative phosphorylation deficiency
